GO term: dUTP catabolic process
Species: Nakaseomyces glabratus CBS 138
Database: Gene Ontology annotations
Description: The chemical reactions and pathways resulting in the breakdown of dUTP, deoxyuridine (5'-)triphosphate.
Identifier: GO:0046081
Synonyms: dUTP breakdown; dUTP catabolism; dUTP degradation
Parent terms: is a deoxyribonucleoside triphosphate catabolic process; is a pyrimidine deoxyribonucleoside triphosphate catabolic process; is a pyrimidine deoxyribonucleotide catabolic process; is a dUTP metabolic process
Aspect: biological process
Evidence codes: IEA electronic annotation

Genes annotated directly (1):
- CAGL0L09581g: acts upstream of or within, IEA
